Tiotixene
Homo sapiens, DSigDB

Evidence: approved drug, PubChem bioassay activity

Targets (11):
- HTR2A (5-hydroxytryptamine receptor 2A)
- IDH1 (isocitrate dehydrogenase (NADP(+)) 1): Potency 25.929 uM
- MDM2 (MDM2 proto-oncogene)
- PLA2G7 (phospholipase A2 group VII)
- DRD3 (dopamine receptor D3)
- DRD1 (dopamine receptor D1)
- DRD2 (dopamine receptor D2)
- ATXN2 (ataxin 2): Potency 35.4813 uM
- MAP4K2 (mitogen-activated protein kinase kinase kinase kinase 2)
- UBE2N (ubiquitin conjugating enzyme E2 N)
- MDM4 (MDM4 regulator of p53)
